hmw
Homo sapiens, Harmonizome dataset GeneRIF Biological Term Annotations

Set type: biological term
Association: gene-biological term associations from literature-supported statements describing functions of genes
Measurement: association by literature curation

Genes (15):
- ADIPOQ (adiponectin, C1Q and collagen domain containing)
- ADIPOR1 (adiponectin receptor 1)
- AIFM1 (apoptosis inducing factor mitochondria associated 1)
- DFFB (DNA fragmentation factor subunit beta)
- FGF2 (fibroblast growth factor 2)
- GAPDH (glyceraldehyde-3-phosphate dehydrogenase)
- GHRL (ghrelin and obestatin prepropeptide)
- IL6 (interleukin 6)
- LEP (leptin)
- LEPR (leptin receptor)
- NFKB1 (nuclear factor kappa B subunit 1)
- NPPB (natriuretic peptide B)
- PLAU (plasminogen activator, urokinase)
- TLR4 (toll like receptor 4)
- VWF (von Willebrand factor)
